G protein-coupled neurotensin receptor activity
Bos taurus, Gene Ontology annotations

Combining with the tridecapeptide neurotensin to initiate a G-protein mediated change in cell activity. A G-protein is a signal transduction molecule that alternates between an inactive GDP-bound and an active GTP-bound state.

Identifier: GO:0016492
Synonyms: G protein coupled neurotensin receptor activity; G-protein coupled neurotensin receptor activity; neurotensin receptor activity, G protein coupled; neurotensin receptor activity, G-protein coupled
Parent terms: is a neuropeptide receptor activity
Aspect: molecular function
Evidence codes: IBA biological aspect of ancestor; IEA electronic annotation

Genes annotated directly (2):
- NTSR1 (neurotensin receptor 1): enables, IEA; IBA
- NTSR2 (neurotensin receptor 2): enables, IEA; IBA
